U251MG-central nervous system
Homo sapiens, Enrichr library Achilles fitness

Set type: genes whose shRNA knockdown changes the fitness of a cancer cell line more than in other lines
Resource: http://www.broadinstitute.org/achilles

Fitness increased (33):
- AADAC (arylacetamide deacetylase)
- AP1S2 (adaptor related protein complex 1 subunit sigma 2)
- ARF5 (ARF GTPase 5)
- BCHE (butyrylcholinesterase)
- BCOR (BCL6 corepressor)
- BLOC1S5-TXNDC5 (BLOC1S5-TXNDC5 readthrough (NMD candidate))
- CCL25 (C-C motif chemokine ligand 25)
- CNNM1 (cyclin and CBS domain divalent metal cation transport mediator 1)
- CXCL1 (C-X-C motif chemokine ligand 1)
- ERBIN (erbb2 interacting protein)
- FBXW11 (F-box and WD repeat domain containing 11)
- GUSBP1 (GUSB pseudogene 1)
- GUSBP4 (GUSB pseudogene 4)
- H2AC6 (H2A clustered histone 6)
- H2AZ1 (H2A.Z variant histone 1)
- H2BC13 (H2B clustered histone 13)
- INSM2 (INSM transcriptional repressor 2)
- KAT2B (lysine acetyltransferase 2B)
- KCTD8 (potassium channel tetramerization domain containing 8)
- MAP3K7 (mitogen-activated protein kinase kinase kinase 7)
- MS4A2 (membrane spanning 4-domains A2)
- NEK2 (NIMA related kinase 2)
- PGK2 (phosphoglycerate kinase 2)
- PPARGC1B (PPARG coactivator 1 beta)
- PRG3 (proteoglycan 3, pro eosinophil major basic protein 2)
- PTPN12 (protein tyrosine phosphatase non-receptor type 12)
- RAB17 (RAB17, member RAS oncogene family)
- RB1 (RB transcriptional corepressor 1)
- SLC6A16 (solute carrier family 6 member 16)
- SLK (STE20 like kinase)
- TRAF3 (TNF receptor associated factor 3)
- TXNDC5 (thioredoxin domain containing 5)
- ZBTB18 (zinc finger and BTB domain containing 18)

Fitness decreased (65):
- ZNF440 (zinc finger protein 440)
- CPLANE2 (ciliogenesis and planar polarity effector complex subunit 2)
- HAUS1 (HAUS augmin like complex subunit 1)
- MYL12A (myosin light chain 12A)
- RAC3 (Rac family small GTPase 3)
- TOMM40 (translocase of outer mitochondrial membrane 40)
- CDH5 (cadherin 5)
- CTPS2 (CTP synthase 2)
- MLEC (malectin)
- SLIT2 (slit guidance ligand 2)
- CLSTN2 (calsyntenin 2)
- HCN1 (hyperpolarization activated cyclic nucleotide gated potassium channel 1)
- AP4S1 (adaptor related protein complex 4 subunit sigma 1)
- ZNF566 (zinc finger protein 566)
- IFNK (interferon kappa)
- GATAD2A (GATA zinc finger domain containing 2A)
- CENPN (centromere protein N)
- MSL2 (MSL complex subunit 2)
- STX17 (syntaxin 17)
- MED14 (mediator complex subunit 14)
- PKD2L1 (polycystin 2 like 1, transient receptor potential cation channel)
- RASGRP2 (RAS guanyl releasing protein 2)
- CCND3 (cyclin D3)
- BRWD1 (bromodomain and WD repeat domain containing 1)
- OR1E1 (olfactory receptor family 1 subfamily E member 1)
- SLC37A1 (solute carrier family 37 member 1)
- CALML5 (calmodulin like 5)
- ASNS (asparagine synthetase (glutamine-hydrolyzing))
- D2HGDH (D-2-hydroxyglutarate dehydrogenase)
- LSM2 (LSM2 homolog, U6 small nuclear RNA and mRNA degradation associated)
- TEAD1 (TEA domain transcription factor 1)
- MS4A7 (membrane spanning 4-domains A7)
- CTNNBL1 (catenin beta like 1)
- DDX27 (DEAD-box helicase 27)
- CWC22 (CWC22 spliceosome associated protein)
- EIF4A3 (eukaryotic translation initiation factor 4A3)
- GALNT6 (polypeptide N-acetylgalactosaminyltransferase 6)
- HCFC2 (host cell factor C2)
- STAT5A (signal transducer and activator of transcription 5A)
- ALDH7A1 (aldehyde dehydrogenase 7 family member A1)
- CTR9 (CTR9 component of Paf1/RNA polymerase II complex)
- PAQR3 (progestin and adipoQ receptor family member 3)
- POLR3B (RNA polymerase III subunit B)
- SUB1 (SUB1 regulator of transcription)
- NELL2 (neural EGFL like 2)
- ZNRF2 (zinc and ring finger 2)
- COG2 (component of oligomeric golgi complex 2)
- FOXI1 (forkhead box I1)
- LOC442028 (uncharacterized LOC442028)
- DSG1 (desmoglein 1)
- C11orf24 (chromosome 11 open reading frame 24)
- SLC25A27 (solute carrier family 25 member 27)
- GALNTL5 (polypeptide N-acetylgalactosaminyltransferase like 5)
- IGF2BP1 (insulin like growth factor 2 mRNA binding protein 1)
- LRP12 (LDL receptor related protein 12)
- SMC1A (structural maintenance of chromosomes 1A)
- SLC6A9 (solute carrier family 6 member 9)
- NCBP2 (nuclear cap binding protein subunit 2)
- MEX3D (mex-3 RNA binding family member D)
- PSMB5 (proteasome 20S subunit beta 5)
- PAK1IP1 (PAK1 interacting protein 1)
- MYL12B (myosin light chain 12B)
- GTF3A (general transcription factor IIIA)
- SORCS3 (sortilin related VPS10 domain containing receptor 3)
- FOXP2 (forkhead box P2)
